Organism: Mus musculus
Source: miEAA, miRTarBase mature

microRNAs (2):
- mmu-miR-450b-5p
- mmu-miR-129-5p

microRNA set: Cbx6
